# Sarcosinemia

Organism: Homo sapiens
Source: Orphanet rare diseases and associated genes

A rare inborn error of metabolism characterized by increased concentrations of sarcosine in plasma and urine due to sarcosine dehydrogenase deficiency. The condition is considered benign and not associated with any specific clinical phenotype. Mode of inheritance is autosomal recessive.

Associated genes (1):
- SARDH (sarcosine dehydrogenase): disease-causing germline mutation(s), PMID:22825317

Identifier: ORPHA:3129
Parent terms: is a Disorder of serine or glycine metabolism
